SHC1 (Saccharomyces cerevisiae): relations recorded in curated interaction databases

SHC1 interacts with SSA1 (IntAct) [PMID 19536198]; SSA2 (IntAct) [PMID 19536198].